N-acetylglucosamine-1-phosphodiester alpha-N-acetylglucosaminidase activity
Homo sapiens, Gene Ontology annotations

Catalysis of the reaction: glycoprotein N-acetyl-D-glucosaminyl-phospho-D-mannose + H2O = N-acetyl-D-glucosamine + glycoprotein phospho-D-mannose.

Identifier: GO:0003944
Parent terms: is a hexosaminidase activity
Aspect: molecular function
Evidence codes: IEA electronic annotation; TAS traceable author statement

Genes annotated directly (1):
- NAGPA (N-acetylglucosamine-1-phosphodiester alpha-N-acetylglucosaminidase): enables, TAS PMID:10551838; IEA
